Organism: Rattus norvegicus
Source: Gene Ontology annotations
Aspect: biological process
Evidence codes: IBA biological aspect of ancestor; ISO sequence orthology

Genes annotated directly (6):
- Cdc27 (cell division cycle 27): acts upstream of or within, ISO | involved in, IBA
- Tacc3 (transforming, acidic coiled-coil containing protein 3): involved in, ISO
- Apc (APC regulator of WNT signaling pathway): acts upstream of or within, ISO
- Cit (citron rho-interacting serine/threonine kinase): acts upstream of or within, ISO
- Bub1b (BUB1 mitotic checkpoint serine/threonine kinase B): acts upstream of or within, ISO
- Anapc2 (anaphase promoting complex subunit 2): involved in, IBA

GO term: metaphase/anaphase transition of mitotic cell cycle
The cell cycle process in which a cell progresses from metaphase to anaphase during mitosis, triggered by the activation of the anaphase promoting complex by Cdc20/Sleepy homolog which results in the degradation of Securin.
Identifier: GO:0007091
Synonyms: metaphase/anaphase transition by anaphase-promoting complex-dependent proteasomal ubiquitin-dependent protein catabolic process; mitotic metaphase/anaphase transition
Parent terms: is a mitotic cell cycle phase transition; is a metaphase/anaphase transition of cell cycle
